Disease: Herpesviridae Infections
Species: Homo sapiens
Database: DisGeNET, all sources
UMLS: C0019372
Class: Disease or Syndrome

Score 0.3 or more (3):
- NECTIN1 (nectin cell adhesion molecule 1)
- SCN8A (sodium voltage-gated channel alpha subunit 8)
- SCN9A (sodium voltage-gated channel alpha subunit 9)

Score below 0.1, mostly text-mined (59):
IL10 FCGR3A HLA-A IFNA1 IFNA13 KIR2DL2 PML UNC93B1 ACTB AFM ATRX CAMP CASP8 CD1D CCR5 CREB1 ACKR1 GDI2 GEM UTS2R NR3C1 HLA-B HLA-C HLA-G IFNG
IL1B IL4 IL12B IL17A CXCL10 KIR2DS1 KIR3DL1 KIR3DL2 SH2D1A MDM2 PPIA STAT1 TBP TLR2 TLR3 TNF HIRA USP7 SOCS1 TNFRSF14 SOCS3 MSC KDM4A GTF2A1L STON1
SUN1 SUN2 CREBZF ZBP1 IL33 TRIM43 STON1-GTF2A1L KIR2DS2 DUX4
